# dibucaine

Organism: Homo sapiens
Source: DSigDB
Evidence: ChEMBL activity

Targets (2):
- CYP1A2 (cytochrome P450 family 1 subfamily A member 2): AC50 5011.87 nM
- KDM4E (lysine demethylase 4E): Potency 22387.2 nM
